NCI-H441
Homo sapiens, Harmonizome dataset Klijn et al., Nat. Biotechnol., 2015 Cell Line Gene CNV Profiles

Set type: cell line
Association: gene-cell line associations by copy number variation of gene across cell lines
Measurement: copy number variation by microarray

High copy number (1637):
PPY2P PYY2 KRT18P55 FOLH1 TRIM64C ISM1 ISM1-AS1 TRIM49B TASP1 LOC440040 FGF5 LOC100506813 CELSR1 KLHL2 GK3 TRIM60 TMEM192 SMIM31 TRIM61 CPE MIR578 GTF3C1 TLL1 MSMO1 TMPRSS15
ANXA10 SPOCK3 GTSE1 PKDREJ APELA TMEM144 LOC646890 GTSE1-DT CDPF1 IL21R-AS1 TRMU IL21R LOC340017 FAM218A TTC38 GASK1B ENPP6 PRDM8 KIAA0825 MARCHF1 TKTL2 TMA16 NPY5R NPY1R MIR4454
NAF1 ANP32CP FNIP2 SPMIP2 MIR3688-1 MIR3688-2 RAPGEF2 SUCLG2 LINC00662 IL4R GPX3 SNORD4B SNORD4A TLCD1 SNORD42B SNORD42A RPL23A PROCA1 RAB34 FSTL5 FLJ21408 NSMCE1 SPTLC3 SPRED2 TNIP1
GBE1 CEP68 PPID ETFDH C4orf46 ANXA6 EPHA10 CCDC69 FOXA1 PTPRG-AS1 CEP15 ID2B SDF2 SUPT6H PRELID2 RAB1A GPR27 NEK8 PROK2 SART1 TSGA10IP EIF1AD SH3RF2 LINC02027 GRXCR2
RXFP1 LOC100653200 CST6 BANF1 CATSPER1 OR4C13 OR4C12 C16orf82 KDM8 MIR4434 AFTPH FEZF2 ACTR2 ATG2A MIPOL1 KBTBD8 PSMD6 PSMD6-AS2 ATXN7 MIR4417 SLC1A4 C3orf49 THOC7 CDCA8 SERTAD2
MTF1 LOC339807 LINC00877 EIF4E3 C11orf68 DRAP1 IFT20 FOXP1-IT1 SUSD6 CHMP5 BAG1 MIR192 MIR194-2 NFX1 MIR3923 YRDC MANEAL PLAC8L1 TAFA1 SPINK4 GAL3ST3 LINC00870 LINC00698 AIRIM APTX
TMEM97 FOXP1 GPHA2 PPP2R5B NCAM2 BLTP2 CADPS LOC100289511 SRSF5 MIR1284 LRIG1 POLDIP2 MIR4723 TNFAIP1 VMA12 SEBOX VTN LMOD3 DNAJA1 STK17B SMU1 TAC1 TMEM215 INPP5B MIR155
MRPL39 LINC00515 MIR155HG C1orf122 CCDC177 MAGI1 CD109 TTC6 SF3A3 ARL6IP5 SPAG5-AS1 RSKR TRAF4 MIR3659 LAGE3P1 AQP7 MIR3136 UBA3 PRICKLE2-AS1 TMF1 PRICKLE2-AS2 LINC00994 LINC00320 TAFA4 B4GALT1
LOC400958 ADAMTS9 FAM222B NAALADL1 SNX15 ARL2-SNX15 SAC3D1 FHL3 EOGT SYNPR CNTNAP3 LINC01343 FLOT2 SARM1 CDCA5 VPS51 TM7SF2 ZNHIT2 FAU ZFPL1 MRPL49 NOL6 CATSPERH JAM2 LINC00308
LINC00317 SYNPR-AS1 MAJIN ARL2 BATF2 POU3F1 SLC10A1 UTP11 SNTN SLC13A2 FRMD4B AQP3 MIR4272 SLC46A1 PTPRG ADAMTS9-AS2 SPAG5 ALDOC PIGS SLC25A26 DHRS13 SYVN1 TAF1L GABPA ATP5PF
LOC339622 MIR4732 MIR451B MIR451A MIR144 MTRNR2L1 ERAL1 LOC100506358 SLC22A20P MIR4540 POLA2 PRICKLE2 UNC119 LOC100506596 RHBDL3 LINC00158 CAPN1 LOC728975 SPDYC MIR4476 LOC100508226 PHF12 TRIM51G MAGI1-IT1 MAGI1-AS1
SF3B2 FOXN1 ADGRF1 SEZ6 NDUFB6 TOPORS TZMP1 TIGD3 DPF2 CDC42EP2 RELA SIPA1 MIR4489 PCNX3 MIR4690 PACS1 MIR4475 PIPOX MYO18A FOSL1 MITF FLJ36000 CTSW POU1F1 CHMP2B
MIR4795 FIBP SLC25A45 PRICKLE2-AS3 D21S2088E MUS81 EFEMP2 CFL1 OGFRL1 ANKRD18B MAP3K11 SCYL1 FRMD8 RASSF3 MALAT1 MIR548Z MIR548C ADAMTS1 LTBP3 ZNRD2-DT ZNRD2 FAM89B EHBP1L1 CD248 CCDC85B
SMOC1 KCNK7 C17orf75 MIR30C2 MIR30A NEAT1 LINC00472 MIR612 CHODL KLC2 RAB1B LINC00113 EBLN3P GM2A SOX5 PPIEL BMP8A MACF1 CYYR1 PABPC4 SUGT1P1 CNIH2 MIR632 ANXA2P2 YIF1A
TMEM151A PSMD11 PIGO FANCG STOML2 VCP SNX32 SPATA31F2P SPATA31G1 RYBP SNORA55 RIN1 ATOSB SLC8A3 ZNF207 AP5B1 PAX5 FAM27E5 RNASEH2C KAT5 TTC9 LOC100506411 PHF24 RHOT1 DDAH1
LINC00314 MAP3K9 DNAJB5 KATNIP OVOL1 HEYL BRMS1 CDK5R1 MELK C1orf52 LOC646626 BCL10 AKIRIN1 NDUFS5 MSMP RGP1 GJA9 MYCBP GJA9-MYCBP RRAGC B3GNT1 GBA2 SLC29A2 NPR2 SPAG8
FAM221B HINT2 TMEM8B ADAM21P1 RBM11 CREB3 TLN1 OXCT2 TPM2 BMP8B PPIE MIR548X RHBDL2 TRIT1 CTPS1 SLFNL1 SYNJ2BP-COX16 COX16 NT5C1A SYNJ2BP SLFNL1-AS1 MIR5707 MIR595 RIMS3 PPARA
CDK5 CA9 CCDC87 CTSF ASIC3 NPAS4 LOC100505504 MIR920 UNC13B MYCL ABCB8 ADGRF5 CCDC107 SIT1 RMRP ARHGEF39 OR13J1 CCIN NFYC SMAP2 ACTN3 GLIPR2 OR2S2 MIR30C1 HECW2
HPCAL4 ATP8B5P EPHB4 NFYC-AS1 XXYLT1 DPP3 MRPL11 ADAM20 BBS1 PELI3 ZDHHC24 TESK1 MIR4667 CD72 ZAN CCS MIR30E CLTA ATG9B KCNQ4 SLC12A9 RBM4 RBM14 RBM14-RBM4 MED6
RNF38 CAP1 ADAM21 ADAM20P1 MIR3137 CIMIP2B EPO POP7 GIGYF1 RUSC2 GNE PPT1 RECK ZCCHC7 DNAJB6 SPTBN2 RBM4B TRIP6 RLF ZFP69B CITED4 LARS1 TOP6BL SPAAR HRCT1
MFSD2A COL9A2 ZFP69 GNB2 SRRT LGALSL MUC3A TMCO2 ZMPSTE24 AP2M1 PCOLCE PCOLCE-AS1 FBXO24 TFR2 MOSPD3 ACTL6B ABCF3 TRIM56 PNN UFSP1 ACHE EXO5 MUC3B MIR1224 VWA5B2
MUC12 SYT12 RHOD KCNH2 SERPINE1 AP1S1 ZNF862 NOS3 PC MUC17 LRCH4 POLD4 ZNF684 CUX1 RCE1 LRFN4 TRAPPC6B SAP25 AGFG2 MIR4653 ABCF2 SLCO4A1 SLCO4A1-AS1 LOC100506302 RAD9A
DVL3 PPP1CA TXNDC16 LOC100130987 C11orf86 TBXAS1 ACTR3B ATP6V0E2 NUMA1 ANAPC15 DYNC2I1 PHOX2A INPPL1 ATP6V0E2-AS1 LAMTOR1 GEMIN2 MIR3165 LRTOMT ANKRD13D SSH3 GRK2 ERO1A MIR3163 MIA2 FOLR3
FLJ32154 FBXO33 CLCF1 FOLR1 BTBD3 CHPF2 LOC100288846 PSMC6 POTEG FOLR2 IL18BP MIR671 SMARCD3 GNPNAT1 DNAI7 ATP5MF STYX GPR137C LINC00689 CPSF4 ATP5MF-PTCD1 GSTK1 TMEM139 DGAT2 TBC1D10C
SEC23A CASP2 SSTR1 FLNC LOC283214 MIR93 MIR106B MCM7 MIR25 CNPY4 TAF6 AP4M1 MBLAC1 UBE3C FLJ40288 COPS6 CNPY1 KRAS DENND2A WDR86 ATP6V1F CLPB SLC25A21 PARP12 MIR3907
LAMTOR4 CRYGN PAX9 NDUFB2 KLRG2 LRRC15 DIDO1 LOC285889 PRKAG2 PPP1R35 NYAP1 SPACDR TSC22D4 KDM2A ADCK2 SFTA3 CARNS1 NDUFB2-AS1 MBIP GAL3ST4 GPC2 MEPCE SH2B2 MYL10 TRAPPC14
MIR4658 ETFRF1 RNF121 CLEC2L EIF2B5 CCDC136 ZYX LINC00687 PIP TAS2R39 EPHB3 LOC100130705 WDR86-AS1 TRPV5 SLC25A21-AS1 NCAPG2 ZNF789 SOFU1 SERPINH1 PTCD1 BUD31 KLHL6 ZKSCAN5 LOC100506458 TRPV6
ZNF394 ZNF3 CLCN1 LINC01007 HIPK2 LOC100133315 LINC00639 RPS6KB2 PMS2P1 PILRB PILRA KEL ZCWPW1 ESYT2 RNF32-DT STAG3 NKX2-8 LOC100129148 LOC100507507 CREB3L2 KRABD3 MAP6D1 YEATS2 PTPRCAP ZSCAN21
POLR2H LOC100630923 TENM4 PDAP1 SSPOP NKX2-1 ZNF467 PRKRIP1 FAM131B LOC100289561 OR9A2 SPDYE3 SPDYE6 MIR548O UBAP1 EPHB6 CASTOR3P ZKSCAN1 MOGAT2 GRIA2 ORAI2 LUC7L2 DGKI CLEC14A BRAF
CPN2 TAS2R40 DHCR7 NTSR1 PSMA7 NKX2-1-AS1 LSM14B NADSYN1 PVRIG OR6V1 OR6W1P CNTNAP2 IKBKB GALNT11 FMC1 PARL PRKAG2-AS1 INSIG1 POMK NUB1 SS18L1 POLB ZBED8L LRP5 LOC100506937
MIR4285 THAP1 DKK4 MAP6 LRWD1 AOC1 ALKBH4 CORO1B MIR3664 KLHL24 GNA13 AZGP1P1 AZGP1 SHANK2-AS3 HGSNAT KDM7A THPO SLCO2B1 MIR4503 TRIM4 ATG16L2 OPN1SW EPHA1 RHEB LINC00244
KRTAP5-7 MIR5090 POTEM LOC100653149 DUXAP9 OR11H2 ZNF767P FNTA VIPR2 UVRAG-DT ZNF746 CHRD MUC4 GJC3 GP5 RNF170 ZNF775 HOOK3 CHCHD3 MIR4448 GPR152 CABP4 TCFL5 MIR708 IFT56
TMEM134 OR2AE1 LOC339902 SDHAP2 ARAP1 ACTR3C MIR4467 ZNF655 CALU LINC00887 MASP1 CHRNA6 LOC100508227 XRCC2 ZNF777 KDM7A-DT RNY1 CHRNB3 DGKG LOC728743 MKRN1 LOC100129216 MIR4469 LOC100131635 BCL6
ABCC5 RNY3 ARPC1B DEFB108B MIR129-1 LOC100130880 UVRAG SLC20A2 PDIA4 ZNF282 POTEA GID8 HTR3D MIR5579 ARAP1-AS2 LOC100507002 UBN2 ZSCAN25 KCP RARRES2 LRRC61 ZBED10P FAM86C1P CDK2AP2 AIP
PITPNM1 ZNF705EP MTG2 STARD10 ARHGEF17 KMT2C TAS2R4 TAS2R5 TAS2R3 SSBP1 REPIN1 MRPS33 APOD VDAC3 TM4SF19 PPP1R2 ZNF212 TM4SF19-DYNLT2B B3GNT5 RTP1 MIR593 EXOC4 BRI3 SND1 HTR3E
EN2 OGFR ZC3HAV1 ZNF783 RTP4 TMEM225B EZH2 DPH3P1 GDPD5 MIR3654 TAF4 SLC51A ARRB1 CYP3A4 COL9A3 P2RY6 TRIM24 CUL1 P2RY2 MRGBP PRSS37 HTR3C GSTP1 PDE2A ABCC5-AS1
MIR4692 SND1-IT1 LEP NEU3 CDH4 LINC00885 LRRC4 ZDHHC19 TECPR1 LINC00659 TPK1 XRRA1 LOC100505515 MCF2L2 MIR139 RELT SVOPL MIR326 ZNF398 GARIN1B ZNF425 ZNF786 RTP2 PRSS58 MOXD2P
LMTK2 DYNLT2B BAIAP2L1 CYP3A43 PCYT1A MGC27345 GALNTL5 SPCS2 ACAP2 RPL39L PLAT OR2AT4 KRTAP5-11 LOC100287837 CYP3A5 POLR2J FCHSD2 CYP3A7-CYP3A51P CYP3A7 RNY4 SLC37A3 GIMAP8 LOC155060 FABP5P3 C11orf24
LSG1 FAM168A ACY3 BHLHA15 ARPC1A UBXN7 LINC00996 TBX10 EPHA1-AS1 MYH16 TAS2R60 TAS2R41 GAB2 VPS8 RBM28 RAB19 GIMAP2 MNX1-AS1 ZC3HAV1L AP3M2 OR9A4 KRTAP5-8 KRTAP5-9 MIR570 RNF32
MNX1 OSBPL2 MIR570HG SMKR1 MGAM KRTAP5-10 NDUFV1 CABP2 CLEC5A CCSER1 ETV5 TAS2R38 GIMAP1 GIMAP1-GIMAP5 LINC01003 PLEKHB1 GIMAP5 ABCC13 NPTX2 IMMP2L RNF169 ATP6V0A4 LOC100506860 RASA4 UPK3BL1
RASA4B SPDYE2 POLR2J3 STRIP2 PTN SLC17A9 TSPAN33 PPME1 SHANK2 LOC407835 PODXL SMO TBCCD1 CRYGS DNAJB11 LOC100507391 ALDH3B2 FAM43A LOC100505920 LRRN3 RNF148 RNF133 USP35 TCAF1 PRRT4
TMEM176A TMEM176B MIR3609 DOC2GP LMBR1 TRRAP AHCYL2 LOC100506664 C3orf70 NOM1 LOC100294336 POLR2J2 NUDT8 SST RNA5SP244 LOC100128310 GUCY2EP HILPDA TMEM213 LAMP3 KPNA7 GIMAP6 LOC220729 C2CD3 MAGEF1
TCIRG1 RUBCN IRF5 KLHL35 RPS3 ATP13A3-DT NRF1 SNORD15A CHKA LRGUK TMEM130 P4HA3 IMPDH1 TNK2 SNORD15B MIR922 CPA1 MYO7A CCDC39 TPI1P2 LOC100507033 BDH1 HCK KANSL1-AS1 NMRAL2P
SPDYE2B LOC100294033 SSMEM1 CCDC90B DNAJC19 LOC100130169 CPT1A FXR1 LOC154761 CTAGE6 HRH3 LOC100505710 TMEM209 CPA5 GIMAP4 ST6GAL1 LOC100508781 CTAGE15 TCAF2 CPA4 CEP41 GARIN1A PAX4 LOC100129516 TNK2-AS1
MAP3K13 CDH6 LPP SMCO1 EHHADH-AS1 MIR548F4 ATP13A3 KMT5B TNPO3 CADPS2 LOC100128542 PRSS3P2 RNF168 MIR335 MEST MESTIT1 IGF2BP2 MIR548AQ LOC349160 COPG2 ARF5 SNHG33 FSCN3 PRSS2 BANK1
AHSG UCP3 ADRM1 RNU6-34P FYTTD1 MIR4691 NDUFS8 ALDH3B1 EHHADH LRRC32 LOC253573 UBE2H KCTD21 SNORA70E TRA2B FLJ44790 SMURF1 MIR4696 RAB30 IGF2BP2-AS1 CPA2 C7orf33 LINC01000 DRC9 KAT6A
RAB6A ARHGEF34P OR2A1 OR2A9P GCC1 TSKU OR2A7 ARHGEF5 PAAF1 MIR29A MIR29B1 UCP2 LRCH3 OCM2 UGT2B17 SOX2 COA4 TMEM41A CHRM2 FETUB LPP-AS2 MTPN LUZP6 IGHMBP2 MRPL48
SEC24B-AS1 TSGA13 SMIM19 NUP205 CHRDL2 NRROS RAB30-DT SENP2 UNC93B1 MCCC1 CNOT4 TBL1XR1 TACR3 SLC13A1 FLJ42393 HRG METTL2B MIR490 ATXN7L1 DDIAS THAP12 LOC100506127 LAMA5 WNT11 RPL35A
LIPH DOCK4-AS1 OR2F2 MIR1973 CCM2L PRSS1 MUC20 KLF14 SLC13A4 DNAJB13 MCUB NOBOX MTRNR2L6 SETP20 ANKRD42 SEC24B MIR576 MIR182 MIR183 MIR96 POLD3 MRPL21 LOC100506282 EFCAB10 TTC14
SOX2-OT PDHA2 AKR1B1 DOCK4 PRCP NAPEPLD FNDC3B LINC01208 LOC100506766 PCF11 OR2F1 FAM180A MKLN1 STMP1 MIR4468 WDR91 SLC35B4 GRID2 FBXO45 KCTD21-AS1 RPL19P12 FLJ46066 AKR1D1 OR2A5 TFRC
DNAJC2 CYREN LOC100505609 RINT1 KCNE3 ZNF800 CHMP4B ARHGEF35 LINC01014 WDR53 FOXP2 PPP6R3 MIR548AL EMSY NDST4 MIR1257 IQUB PMPCB NDUFA5 COL25A1 OR2A2 OR2A12 PGM2L1 MIR297 DLG2
PSMC2 NARS2 AHRR OR2A14 MIR4758 TAS2R16 LOC154872 CASP6 CTAGE4 ZC3HC1 HES1 DPY19L2P2 ENPEP POT1 ELOVL6 EXOC3-AS1 KMT2E-AS1 PLA2G12A PPP3CA MIR4300 CTTNBP2 CXXC4 LOC441035 MAD2L1 RALY
FBXL13 RPS21 DKK2 NFE4 OR2A42 MIR4797 MIR28 LRRC17 STPG2 KLHDC10 GRM8 LOC100287896 LIPT2 ADH1B ADH1A CFI ADH6 OR6B1 FEZF1 FEZF1-AS1 OR2A25 LINC01511 GIMAP7 IFRD1 PITX2
RAP1GDS1 MIR4755 LOC100507053 PRDM5 TESMIN PPP3CA-DT MIR1255A GAL PUS7 GPR37 SYPL1 TMEM140 OR2A20P LINC01004 AKR1B10 ADH1C SLC26A5 AHCY ADIPOQ ASIP ARMC10 AKR1B15 LRIT3 LOC647323 LOC100505902
MIR3666 DPPA2P3 ADIPOQ-AS1 LINC00578 CENPE GDPD4 NAALADL2 SDHAP1 BDH2 LOC100506682 HSPA4L PLK4 MFSD8 NLGN1 CLPTM1L EIF2S2 RRH SLC25A13 SLC25A31 PCNAP1 ADH4 XKR7 GATA5 MKLN1-AS EXOC3
SRPK2 MB21D2 LINC-PINT TET2 SLC9B2 GAR1 TBCK CISD2 UGT8 MIR577 PABPC4L MELTF PCDH10 ZNF639 LOC93432 DLG1 PDE5A SNORA81 SNORA4 RFC4 SNORA63 MIR1248 EIF4A2 SNORD2 DLX5
RNU6-46P DCUN1D1 KCND2 ANKRD50 KCNMB2 STRA8 MFN1 WASL CDHR3 MIR4635 SMIM30 DLX6 GNB4 CAPN5 UBE2D3 ABHD18 GIMD1 AIMP1 OMP KNG1 LOC653739 MELTF-AS1 MGC72080 NDNF PPA2
INTU LINC00613 INTS12 TRAM1L1 FAT4 FAM181B SLC9A3-OT1 MIR1208 MIR3193 CFTR ADH5 KMT2E MIR591 ID1 SLC9B1 CABLES2 LINC00028 GSTCD PIK3CA ADAD1 WDFY3 MYLK2 BLTP1 EGF SCLT1
LOC645513 IL2 MIR5705 SYT16 H2AZ1 LOC256880 ATP13A5 MANBA ARHGEF38 LMOD2 EIF3IP1 AASS SGMS2 FABP2 USP53 ARLN UNC5C PPP1R3A LINC01061 LOC100507306 ASB15 PTPRZ1 MYOZ2 SPAM1 TMEM229A
LOC100288152 ZNF277 SDHAF3 ARHGEF38-IT1 LEF1-AS1 KCNMB3 HSD17B13 SAMTOR MIR3164 FOXS1 GPR85 ZMAT3 CFAP299 METAP1 LOC100507209 MIR592 KLHL8 CYP2U1 USP13 DDIT4L EMCN B3GNT6 HM13 MCTS2 HM13-AS1
TNIP3 FAM86C2P LOC100131174 MIR3684 HYAL4 TPX2 AGBL3 LAMB1 MIR2054 BPGM ATP11B PDLIM5 DUSP15 FAM185A REM1 PIGZ CEP19 CPED1 DNAJB14 LAMTOR3 DAPP1 ANK2 ZGRF1 AP1AR TMEM168
SHANK2-AS1 ING3 LSMEM1 LARP7 ACER3 C4orf17 PAK2 TERT DEFB124 PLAAT1 MIR302D MIR302A MIR302B MIR302C MIR367 DLX6-AS1 CALD1 LINC00989 LARP1B MIR1-1HG NAALADL2-AS3 LAMB4 NDUFB5 PEX5L SCMH1
CAMK2D BMPR1B DLG1-AS1 MGC2889 NAA11 GK2 HPGDS AFF1 ALG8 EIF4E TRMT10A NFKB1 LINC01216 RNU6-42P PIGX LMLN WDFY3-AS2 ANK1 SMARCAD1 MTTP PAK1 TPRG1 MIR5692A2 MIR5692A1 MIR5692C2
BCL2L1 NCBP2AS2 ADH7 C4orf36 PAPSS1 DLD HYAL6P THRSP MAPK10 NDST3 CRMA AFG2A FAM241A SLC6A3 MIR1-1 PEX5L-AS2 BMP3 PLD1 DSPP MIR4457 SLC10A6 ARSJ ATP13A4 SNHG8 SNORA24
C4orf54 SEM1 SEMA3E NAMPT LINC01088 COX4I2 PGRMC2 PRSS12 MRPL47 ARHGAP24 WNT16 LEF1 MRGPRD ACTL6A HADH QRFPR HSD17B11 SEC24D NRCAM RNU6-35P NDUFC2 PDRG1 CTTN SLC7A11 METTL14
MIR4451 CEP170P1 FAM3C MIR1243 MIR4452 LHFPL3 MIR133A2 SYNPO2 MATN2 LSM8 LHFPL3-AS2 LINC01091
